Organism: Drosophila melanogaster
Source: FlyEnrichr library GO Biological Process GeneRIF Predicted zscore
Set type: genes predicted for the term from their co-expression with genes already linked to it

Genes (58):
klar, tkv, XNP, Fas3, Spt6, bowl, pzg, Mi-2, ds, sinu, Delta, S, shg, ft, enok, PlexB, Tollo, wg, Btk, Psi, robo2, CtBP, ogre, DCP2, Inx3,
Nrx-IV, Cep135, gukh, trn, psq, ptc, ci, dlp, Dlish, jing, sdk, fz2, uif, ed, grh, Top2, ec, 18w, drl, pon, N, rump, PlexA, fj, Wnt5,
Inx2, kug, jumu, nkd, Chro, ihog, pod1, Ino80

Gene set: positive regulation of phosphorylation (GO:0042327)
